Organism: Mus musculus
Source: Mouse Genome Informatics, Mammalian Phenotype annotations of single-gene genotypes

Genes whose perturbation gives this phenotype (15):
- Abca2 (ATP-binding cassette, sub-family A member 2): Abca2<tm1Kdt>/Abca2<tm1Kdt> PMID:17060448
- Agtr2 (angiotensin II receptor, type 2): Agtr2<tm1Tin>/Y PMID:7477267
- Trpc5 (transient receptor potential cation channel, subfamily C, member 5): Trpc5<tm1.1Clph>/Trpc5<tm1.1Clph> PMID:19450521; Trpc5<tm1.1Clph>/Y PMID:19450521
- Mecp2 (methyl CpG binding protein 2): Mecp2<tm1.1Jtc>/Y PMID:24283265; Mecp2<tm1.1Jtc>/Mecp2<+> PMID:24283265
- Arid1b (AT-rich interaction domain 1B): Arid1b<em1Iha>/Arid1b<+> PMID:28867767
- Ifng (interferon gamma): Ifng<tm1Ts>/Ifng<tm1Ts> PMID:10080860
- St3gal4 (ST3 beta-galactoside alpha-2,3-sialyltransferase 4): St3gal4<tm1.1Bsi>/St3gal4<tm1.1Bsi> PMID:25066807
- Lypd1 (Ly6/Plaur domain containing 1): Lypd1<tm1.1Tmj>/Lypd1<tm1.1Tmj> PMID:19246390
- Atp1a2 (ATPase, Na+/K+ transporting, alpha 2 polypeptide): Atp1a2<tm1.1Gica>/Atp1a2<+> PMID:21731499
- Il6 (interleukin 6): Il6<tm1Kopf>/Il6<tm1Kopf> PMID:16843000
- Shank3 (SH3 and multiple ankyrin repeat domains 3): Shank3<tm2.1Bux>/Shank3<tm2.1Bux> PMID:30302388
- Slitrk1 (SLIT and NTRK-like family, member 1): Slitrk1<tm1Jaru>/Slitrk1<tm1Jaru> PMID:18794888
- Fyn (Fyn proto-oncogene, Src family tyrosine kinase): Fyn<tm1Yik>/Fyn<tm1Yik> PMID:11834300
- Tlr3 (toll-like receptor 3): Tlr3<tm1Flv>/Tlr3<tm1Flv> PMID:20713712
- Maoa (monoamine oxidase A): Maoa<Tg(H2-K1-Ifnb1)8Seif>/Y PMID:7792602; Maoa<Tg(H2-K1-Ifnb1)8Seif>/? PMID:7792602

Further genes annotated to more specific terms (4):
Wfs1 Ubr1 Septin14 Slc9a5

Phenotype: increased fear-related response
greater emotional response related to anticipation of specific pain or danger
Identifier: MP:0003459
Parent terms: is a abnormal fear-related response
Child terms with annotated genes: enhanced passive avoidance behavior (5)
